# PRDM12 (PR/SET domain 12)

Organism: Homo sapiens
Source: ChEA3 tissue library, muscle
Content: genes co-expressed with the factor in samples of this tissue

Co-expressed genes (300):
NTN5, MAGEB1, IGLJ2, CYP27B1, DMRTA2, CCDC154, ZNF861P, BPIFB4, BPIFB3, TRAJ49, TRBV20-1, MAGEC1, DRGX, RP11-342M3.2, RP4-668E10.2, VENTXP5, TLX3, SOHLH1, RP11-692C24.3, LRRC10B, MROH3P, CTDSP2, RP11-655G22.2, C1orf94, RP11-320N7.1,
CDK4, LA16C-349E11.1, SPOCK3, SHMT2, DCX, OS9, TRAJ35, CELA2B, GLI1, UCN3, ALK, RP11-715L17.1, MARCHF9, PADI3, TSPAN31, ZBTB39, HHIPL2, NPIPB1P, RP11-2G1.2, OPRD1, CMTM2, METTL1, HTR3E, TOP3A, PVALEF,
SLC26A10P, FGFR4, MARS1, ZIM2, TPRX1P1, RP11-546B8.6, LACTBL1, SKP2, OLIG2, CXorf65, KCNC1, NDST4, B4GALNT1, JAKMIP2, RP11-551L14.7, PEG3, SPATA31C2, GS1-590J6.2, FUT2BP, PIP4K2C, MYOD1, TFAP2E, CTD-2343P13.1, TSFM, TRAJ32,
DTX3, POU4F1, LMTK1, RPP40P2, ARHGEF25, AKAP8P1, FCRLA, EEF1AKMT3, MBD6, BRINP1, MARK2P9, ZDHHC22, FOXD4L1, RP11-262H14.5, TP73, RIPPLY1, OTUD3, RP11-21I4.3, CBX2, RAI1, GP6, RP1-224A6.8, TSPY5P, TMEM151B, RP1-85D24.3,
RP11-571M6.15, AGAP2, FBXO41, NXPH4, TBCD, GBX2, CTC-278L1.1, RP11-267C16.2, EYA2, RP11-168P6.2, ARRB1, OVOL3, GNG13, TRAJ36, NELFCD, SOX8, CAMK2N2, AC005077.7, RP11-261B23.2, RP11-22B23.2, GID8, CHST8, NKX2-4, SMCR8, RP11-365D9.1,
CARD9, CIMIP2C, SRP68P2, EFHD2, TRAJ13, CTD-2318O12.1, N4BP3, MYCN, PROP1, SNX18P7, MTND2P15, TRAJ48, SAPCD2, TMEM278, TOX3, CTA-246H3.11, KRT18P24, KIF18B, RP11-640I15.2, INHBC, ZNF29P, MEST, CENPF, AP006288.1, TRAJ6,
SEZ6, NBPF4, PAX2, GPR62, SLC25A24P2, WDR75, RP11-597M17.3, E2F2, OTX1, LMX1B, USP22, PIPOX, PTGER4P2, CENPO, PITX3, NELL1, RP11-68D16.1, VENTXP3, ZBED4, TMSB15A, AP000889.1, TRAJ8, KRT18P27, RRM2, PGAM5P1,
RPL21P103, E2F1, FOXO3B, EIF4A3, HES3, SNRPFP4, SORCS1, RP11-406A20.5, SPDYE20P, MKI67, DDX27, FANCB, ATP23, KRABD5P1, UBE2C, NCAPD2, INCENP, TRAJ55, KIF26A, BNIP3P17, NECTIN1, DBX1, TRAJ29, TRAJ57, HMGB1,
SS18L1, DBH, C21orf58, OR10R1P, GEN1, SKA3, ADM5, GTSE1, RP11-51E20.1, RP1-85D24.1, ZNF804A, PPP4R4, KRT80, SYT8, ZNF887P, LUZP2, AURKA, OGFOD3, RP5-1168A5.1, BNIP3P24, DBIP2, PRR20FP, ZNF878, FOXD4L3, SNX18P8,
FUT3, CICP16, LRP5L, DIDO1, LEFTY1, MGAT5B, UHRF1, KCNK5, TRAJ20, KIAA1614, CIP2A, PLCG1, CD7, MAPK15, FAM110A, CSRNP2, OTOG, RP11-673C5.1, PITPNM3, NUP85, RP11-250H24.2, SNRNP200, AVIL, SEMA6B, SUMO1P2,
CSE1L, PREX1, RP11-564D11.3, CPA2, SKOR1, SLC25A24P1, PRPSAP2, SLF2, MSH2, PAX5, TMEM190, NSD2, CPAP, QSOX2, LMNB1, TRAJ7, FOXD4, SPAG5, ASH2LP1, ESPL1, MED22, YTHDF1, RP5-875O13.7, GBF1, PKN3,
TRBV20OR9-2, ZC3HAV1L, RP5-903E17.2, TFAP2B, FBL, IGLV3-7, TROAP, TACC3, RP1-73A14.1, CENPA, HNRNPA2B1, TSHZ3, NOLC1, CAPN11, TRAJ42, TRAJ16, TRIM62, TOP2A, USP41P, PASK, IGLJ3, NLRP11, INSM1, VASH2, MPRIP
